Organism: Homo sapiens
Source: DSigDB
Evidence: text mining of abstracts

Genes named with it (127):
- AATF (apoptosis antagonizing transcription factor): PMID 24310732, 22898212, 20338153, 20338153, 22901043, 23679855
- ABCA1 (ATP binding cassette subfamily A member 1): PMID 20447287, 23724858, 22890988, 20946856, 23389634, 22249854
- ACHE (acetylcholinesterase (Yt blood group)): PMID 24832999, 21445272, 22901043, 22984913, 21091433
- ACP1 (acid phosphatase 1): PMID 24821423, 24256567, 21075044, 22689384, 23149425, 23052758
- ADCY8 (adenylate cyclase 8): PMID 22427653, 22094466, 20946845, 22615630, 20683494, 21598697
- AKR1B1 (aldo-keto reductase family 1 member B): PMID 22177207, 23032100, 20021546, 21855330, 22719059, 20336794
- ALB (albumin): PMID 22793878, 21429825, 21429825, 23382551, 23467560, 23467560
- APP (amyloid beta precursor protein): PMID 22558227, 20459130, 19906646, 22404891, 20098681, 20691234
- APRT (adenine phosphoribosyltransferase): PMID 23659632, 21824479, 22429449, 20033706, 23455349, 23614568
- APTX (aprataxin): PMID 20371676, 23659632, 23373416, 21550982, 21502511, 21502511
- ASRGL1 (asparaginase and isoaspartyl peptidase 1): PMID 22383049, 20832300, 21644927, 21644927, 21644927
- ATP1B1 (ATPase Na+/K+ transporting subunit beta 1): PMID 23106515, 20391342, 21949070, 20437037, 20395270, 22661709
- ATP8A2 (ATPase phospholipid transporting 8A2): PMID 19962420, 21774583, 23505358, 22989207, 21079777, 22751018
- AURKB (aurora kinase B): PMID 23505451, 23932357, 22889913, 24453221, 21850927, 21968396
- BBS9 (Bardet-Biedl syndrome 9): PMID 23500572, 24039966, 24880119, 22834969, 20206117, 23306451
- CASP3 (caspase 3): PMID 22278351, 20822159, 22607239, 20204369, 23614869, 23082100
- CBX8 (chromobox 8): PMID 24219600, 22743102, 22743102, 22719059, 22950754, 22858865
- CD4 (CD4 molecule): PMID 21887365, 22441676, 23685476, 23266292, 20884616
- CFB (complement factor B): PMID 24053484, 24677784, 24744420, 19214796, 19671710, 22843719
- CFH (complement factor H): PMID 21729696, 21856016, 20863311, 20660596, 23497844, 20711704
- CNDP1 (carnosine dipeptidase 1): PMID 24137022, 24398899, 23020859, 20971102, 20971102, 20971102
- COX8C (cytochrome c oxidase subunit 8C): PMID 24725588, 20356370, 23813406, 23709226, 24146378, 20819067
- CSF2RA (colony stimulating factor 2 receptor subunit alpha): PMID 21163526, 23664973, 21491881, 22096512, 21639146, 20395293
- CSN2 (casein beta): PMID 22782266, 20155951, 22225984, 22998046, 24018667, 24053636
- CTSH (cathepsin H): PMID 24790966, 21875148, 19814715, 21195770, 20439756, 22439892
- CXCR1 (C-X-C motif chemokine receptor 1): PMID 22458689, 20405063, 20559380, 22984913, 22339283, 24422557
- CYCS (cytochrome c, somatic): PMID 22361666, 23373628, 21599015, 23652317, 22026475, 21922088
- CYGB (cytoglobin): PMID 20553503, 20518498, 21674044, 24875119, 23776469, 21875942
- CYLD (CYLD lysine 63 deubiquitinase): PMID 22243030, 23029998, 22584945, 24270901, 24076192
- CYP2B6 (cytochrome P450 family 2 subfamily B member 6): PMID 21413763, 21875942, 21548577, 24166101, 23905516, 20709408
- CYP2C8 (cytochrome P450 family 2 subfamily C member 8): PMID 24812496, 22025506, 20815369, 20815369, 23677194, 24166101
- DDR2 (discoidin domain receptor tyrosine kinase 2): PMID 20879710, 22542454, 22260708, 23220278, 23831225, 22712508
- DECR1 (2,4-dienoyl-CoA reductase 1): PMID 24564180, 23505460, 21359214, 20947510, 23066849, 21343298
- DHX8 (DEAH-box helicase 8): PMID 21131122, 23106615, 23709238, 23772030, 19895842
- DLX3 (distal-less homeobox 3): PMID 21413763, 23083473, 20047315, 22371411, 22742206
- DPYS (dihydropyrimidinase): PMID 20067301, 23325557, 24670063, 22928870, 23952341, 21950839
- EEF2 (eukaryotic translation elongation factor 2): PMID 22188241, 23971743, 24140707, 20559380, 21088871, 23468660
- EGFR (epidermal growth factor receptor): PMID 22074480, 21396910, 22037106, 22037106, 22773041
- EIF2AK4 (eukaryotic translation initiation factor 2 alpha kinase 4): PMID 20798512, 20404097, 23318883, 20875427, 21227927
- ERBB2 (erb-b2 receptor tyrosine kinase 2): PMID 21323171, 21349290, 24284327, 23675925, 21708292, 20600329
- EREG (epiregulin): PMID 20355710, 22493217, 23082100, 20034849, 22738070
- ERVW-1 (endogenous retrovirus group W member 1, envelope): PMID 21362405, 21957084, 23420360, 21876761, 23686495, 20053739
- F3 (coagulation factor III, tissue factor): PMID 23500572, 21429825, 21434616, 19947643, 20711621
- F9 (coagulation factor IX): PMID 24203763, 23740980, 23359682, 23769831, 22033566, 22959014
- FEZF1 (FEZ family zinc finger 1): PMID 22125142, 22095165, 20113715, 21677784, 23136924
- GPX1 (glutathione peroxidase 1): PMID 24119801, 23768017, 23361591, 22533382, 23053605, 24928516
- GYPE (glycophorin E (MNS blood group)): PMID 22981363, 22981363, 22981363, 22981363, 22981363, 22981363
- HAL (histidine ammonia-lyase): PMID 22638695, 20922445, 24728193, 20880231, 20880231, 21455490
- HAMP (hepcidin antimicrobial peptide): PMID 23876316, 24417364, 20690824, 24681325, 24492262, 22555814
- HBB (hemoglobin subunit beta): PMID 21090708, 22690872, 24342540, 20230836, 21041929, 20811494
- HECA (HECA ribonucleoprotein granule regulator): PMID 21378060, 24385369, 21440039, 24129980, 21208300, 20152850
- HFM1 (helicase for meiosis 1): PMID 23545501, 23273200, 21134455, 20869730, 22081613, 24795447
- HINT1 (histidine triad nucleotide binding protein 1): PMID 21553311, 21316396, 22869114, 22869114, 22961002, 20934431
- HPD (4-hydroxyphenylpyruvate dioxygenase): PMID 19562508, 21439997, 21567851, 24529575, 20451500, 19589387
- HSD17B6 (hydroxysteroid 17-beta dehydrogenase 6): PMID 21956739, 23850997, 23898905, 23776469, 23543743, 21983861
- HTN3 (histatin 3): PMID 24950384, 24720476, 22670222, 22447520, 22806344
- IDH2 (isocitrate dehydrogenase (NADP(+)) 2): PMID 20483348, 22348228, 20958083, 24473683, 23235339, 22447191
- IFNA17 (interferon alpha 17): PMID 21938433, 21938433, 24624166, 22071149, 20696886
- IKZF1 (IKAROS family zinc finger 1): PMID 24631931, 21301863, 20946858, 21679093, 20884616, 21562815
- IL6 (interleukin 6): PMID 20083497, 22236003, 23361591, 23361591, 24833547, 24440139
- INS (insulin): PMID 20079503, 20632994, 20724959, 24138415, 21273048, 21414141
- IRS4 (insulin receptor substrate 4): PMID 23685414, 23685414, 24178578, 21407155, 21407155
- ITGB2 (integrin subunit beta 2): PMID 23451151, 23753600, 23753600, 23753600, 24269694
- KCNJ3 (potassium inwardly rectifying channel subfamily J member 3): PMID 22586084, 20832300, 20665694, 22309992, 24590270, 22736308
- KRIT1 (KRIT1 ankyrin repeat containing): PMID 20738105, 22020791, 21247434, 21591778, 22032417, 21708017
- KRT10 (keratin 10): PMID 23924371, 20110677, 21811984, 21811984, 21811984, 20599783
- LCN1 (lipocalin 1): PMID 24121347, 21222488, 20737655, 20804144, 21539325, 20074739
- LDHA (lactate dehydrogenase A): PMID 23554856, 21790193, 22720788, 21185197, 20951115, 23280685
- LNPEP (leucyl and cystinyl aminopeptidase): PMID 21391619, 21371420, 21148563, 23457625, 24598890, 21683137
- LYZ (lysozyme): PMID 23473072, 22959014, 22883959, 24095715, 21790193, 25025479
- MAPK3 (mitogen-activated protein kinase 3): PMID 23548044, 21459138, 22879599, 22508039, 22068049
- MINDY3 (MINDY lysine 48 deubiquitinase 3): PMID 24792153, 22145795, 22270627, 21377464, 21377464, 20356370
- MPO (myeloperoxidase): PMID 22782471, 21660646, 20445228, 22087268, 22248447, 20073507
- MTG1 (mitochondrial ribosome associated GTPase 1): PMID 21693190, 23695237, 21051640, 22198391, 22949672, 22885303
- MYC (MYC proto-oncogene, bHLH transcription factor): PMID 24573201, 20186119, 20942965, 23652057, 21750908, 24626950
- NDUFA5 (NADH:ubiquinone oxidoreductase subunit A5): PMID 24094198, 23543743, 21779323, 24296140, 20624916, 21354327
- NELFCD (negative elongation factor complex member C/D): PMID 23648837, 23159634, 23685476, 23772030, 20884616, 22739622
- NGB (neuroglobin): PMID 20518498, 21332165, 21674044, 22004125, 21058400, 20933319
- NLN (neurolysin): PMID 22631217, 21757699, 21195770, 20053739, 23669240
- NLRP2 (NLR family pyrin domain containing 2): PMID 22890988, 21121676, 24829611, 20862323, 20501872, 20884616
- NONO (non-POU domain containing octamer binding): PMID 20021546, 20482592, 22220821, 22220821, 20828147, 21525719
- NPHS1 (NPHS1 adhesion molecule, nephrin): PMID 24138118, 24426006, 20654682, 21858349, 24659054, 24684381
- OPTN (optineurin): PMID 23356219, 22100812, 21606184, 21481780, 23869567, 24014026
- PHETA1 (PH domain containing endocytic trafficking adaptor 1): PMID 22380513, 19629472, 20931089, 22446793, 20654682, 21445272
- PI3 (peptidase inhibitor 3): PMID 24185827, 22735464, 22095165, 24067021, 22900503, 22900503
- PLCB4 (phospholipase C beta 4): PMID 21375246, 21842374, 20519567, 20519567, 22354499
- PLXNA3 (plexin A3): PMID 25026459, 24134825, 21223985, 22123112, 20696433, 23053605
- PPP1R2 (protein phosphatase 1 regulatory inhibitor subunit 2): PMID 22212593, 20226724, 21917918, 23569204, 23052758
- PPT1 (palmitoyl-protein thioesterase 1): PMID 21770367, 24084156, 20435351, 20435351, 20121248, 22159001
- PR@: PMID 20675484, 21634374, 20975939, 21192725, 24100316
- PRDX2 (peroxiredoxin 2): PMID 19921465, 21804240, 22039779, 22050404, 20233492, 21283898
- PRSS3 (serine protease 3): PMID 22381463, 22576878, 20143862, 23335990, 19814715, 22751665
- PVALB (parvalbumin): PMID 20077423, 23388390, 21488608, 21619030, 20430054, 23432208
- REG3A (regenerating family member 3 alpha): PMID 20023146, 23579613, 22035583, 23860654, 20382209
- RHO (rhodopsin): PMID 24060527, 21366243, 23176664, 21715633, 23313943, 24286124
- RHOD (ras homolog family member D): PMID 23586665, 23350963, 22349213, 24664733, 23313943, 20865169
- RNASE1 (ribonuclease A family member 1, pancreatic): PMID 21767494, 21420869, 23706231, 23188193, 24843145, 24657950
- SCD (stearoyl-CoA desaturase): PMID 24854660, 20668899, 21627464, 21647637, 23775588, 22955034
- SGSM3 (small G protein signaling modulator 3): PMID 23214132, 21963586, 24044701, 22806344, 21644927
- SHBG (sex hormone binding globulin): PMID 21315081, 24884654, 21754980, 20498362, 23709238
- SLC15A1 (solute carrier family 15 member 1): PMID 20660104, 23571341, 24548120, 23264448, 23264448, 23224978
- SLC15A2 (solute carrier family 15 member 2): PMID 23571341, 24548120, 23442152, 22950754, 22950754
- SLC15A3 (solute carrier family 15 member 3): PMID 21383026, 20660104, 24548120, 23124893, 24754256, 23442152
- SLC15A4 (solute carrier family 15 member 4): PMID 20660104, 23571341, 23571341, 24548120, 23124893, 21839088
- SLC25A16 (solute carrier family 25 member 16): PMID 21812403, 22973864, 22020791, 22243664, 21084296
- SLC25A20 (solute carrier family 25 member 20): PMID 20415451, 20666542, 20822159, 22270627, 23500601, 21931221
- SLC43A2 (solute carrier family 43 member 2): PMID 21097712, 22782266, 20388511, 24056108, 21917917, 21453345
- SLC7A1 (solute carrier family 7 member 1): PMID 20494646, 24412336, 23768017, 20460344, 21381757, 23249140
- SOD1 (superoxide dismutase 1): PMID 22493217, 22949187, 21737399, 23138857, 21600182, 21206044
- SOX3 (SRY-box transcription factor 3): PMID 21967643, 20501872, 21626002, 21733186, 21733186
- SPRR2A (small proline rich protein 2A): PMID 22227860, 21053902, 22751665, 21396910, 20715794, 21445588
- SSTR4 (somatostatin receptor 4): PMID 24582624, 24219600, 20182773, 24354269, 24488754
- TAS2R62P (taste 2 receptor member 62, pseudogene): PMID 23500572, 22309255, 21647637, 23095020, 23775588, 22955034
- TCHP (trichoplein keratin filament binding): PMID 21617227, 23000346, 23373416, 21679157, 20033706, 21983861
- TNF (tumor necrosis factor): PMID 24041624, 22384111, 22236003, 23361591, 20980517, 20696886
- TP53 (tumor protein p53): PMID 21617227, 21866562, 19720079, 23863845, 22056627, 21185822
- TRAPPC9 (trafficking protein particle complex subunit 9): PMID 21498649, 20959091, 23717550, 22771765, 22771765, 24599433
- TSC1 (TSC complex subunit 1): PMID 23863845, 23000346, 21824479, 22447520, 19730990, 21983861
- TXN (thioredoxin): PMID 21030032, 20603822, 24375169, 20119967, 21786276, 20832396
- TYR (tyrosinase): PMID 23507507, 23507507, 19835959, 19835959, 24935092, 21810487
- TYRP1 (tyrosinase related protein 1): PMID 23850997, 23850997, 23431180, 20221248, 21968396, 22670222
- UBASH3B (ubiquitin associated and SH3 domain containing B): PMID 20585042, 24256567, 22689384, 23149425, 23565972
- USO1 (USO1 vesicle transport factor): PMID 22036313, 22222463, 23541924, 20599570, 22277758
- VIPR1 (vasoactive intestinal peptide receptor 1): PMID 22291440, 22291440, 20088570, 23555957, 23162538, 23162538
- WDTC1 (WD and tetratricopeptide repeats 1): PMID 22369471, 21085589, 22809156, 22750534, 22429449, 20033706
- ZNF587B (zinc finger protein 587B): PMID 24820620, 20639406, 23326363, 22307786, 23220279, 22158700
- ZRSR2 (zinc finger CCCH-type, RNA binding motif and serine/arginine rich 2): PMID 21511949, 20219951, 21812961, 21812961, 24960174

Compound: L-histidine
